DAPK2 (death associated protein kinase 2)
Homo sapiens, KEA3, NetworKIN library

Content: substrates predicted by NetworKIN

Predicted substrates (8):
- BNIP3 (BCL2 interacting protein 3)
- CADM1 (cell adhesion molecule 1)
- CEBPE (CCAAT enhancer binding protein epsilon)
- DAPK2 (death associated protein kinase 2)
- MAPK1 (mitogen-activated protein kinase 1)
- MAPK3 (mitogen-activated protein kinase 3)
- MLC1 (modulator of VRAC current 1)
- RASSF1 (Ras association domain family member 1)
